# Charcot-Marie-Tooth disease axonal type 2O

Organism: Mus musculus
Source: Rat Genome Database disease ontology annotations
Evidence codes: IAGP association of genotype and phenotype; ISO sequence orthology

A Charcot-Marie-Tooth disease type 2 that has material basis in heterozygous mutation in the DYNC1H1 gene on chromosome 14q32.

Genes annotated directly (3):
- Aspg (asparaginase): ISO from ClinVar PMID:28492532
- Dync1h1 (dynein cytoplasmic 1 heavy chain 1): IAGP from MouseDO; ISO from OMIM; ISO from ClinVar PMID:10862709
- Hsp90aa1 (heat shock protein 90, alpha (cytosolic), class A member 1): ISO from ClinVar PMID:28492532

Identifier: DOID:0110175
Synonyms: autosomal dominant Charcot-Marie-Tooth disease type 2O; Charcot-Marie-Tooth disease, axonal, autosomal dominant, type 2O; Charcot-Marie-Tooth neuropathy, axonal, type 2O; CMT2O
Parent terms: is a Charcot-Marie-Tooth disease type 2; is a autosomal dominant disease
